microRNA set: NuA4 histone acetyltransferase complex (GO:0035267)
Species: Mus musculus
Database: miEAA, GO Annotations indirect mature

microRNAs (34):
- mmu-miR-3087-3p
- mmu-miR-376b-3p
- mmu-miR-5125
- mmu-miR-3064-5p
- mmu-miR-381-3p
- mmu-let-7b-5p
- mmu-miR-3470b
- mmu-miR-3085-3p
- mmu-miR-467c-5p
- mmu-miR-539-3p
- mmu-miR-20b-5p
- mmu-miR-297a-5p
- mmu-miR-340-5p
- mmu-miR-3076-3p
- mmu-miR-301b-3p
- mmu-miR-3112-5p
- mmu-miR-467h
- mmu-miR-5101
- mmu-miR-467d-5p
- mmu-miR-106a-5p
- mmu-miR-20a-5p
- mmu-miR-466i-3p
- mmu-miR-467e-5p
- mmu-miR-181a-5p
- mmu-miR-467b-5p
- mmu-miR-15a-5p
- mmu-miR-466l-3p
- mmu-miR-5108
- mmu-miR-17-5p
- mmu-miR-106b-5p
- mmu-miR-93-5p
- mmu-miR-30e-5p
- mmu-miR-3110-5p
- mmu-miR-34a-5p
